Nfyb (nuclear transcription factor-Y beta)
Mus musculus, RegNetwork

Targets (360):
2610318N02Rik, Ehf, Mir1967, 1700026D11Rik, Ppp1r17, Igsf9b, Rhbg, Cers6, Abr, AI450353, Erg28, Crkl, Ccnf, Sugt1, Irf1, 4933416M06Rik, Per1, Catsperz, Adcy6, Rmst, Nprl2, 5430416N02Rik, Dctn3, mmu-miR-5107-3p, mmu-miR-350-3p,
Cacnb4, Mir3968, mmu-miR-135a-5p, Farp2, Dpp6, Hmcn1, Il1rapl1, Dpysl2, 4930579G18Rik, Mir6417, Tesk2, Chp1, Blk, Ube2t, Tmem94, mmu-miR-3089-3p, Kat2a, Gbx1, Sox6, Mir6356, Hmgb3, Mir21b, Tle2, Osbpl9, Hoxaas3,
C130083M11Rik, Creld1, Nfatc4, Espl1, H2bc14, mmu-miR-3081-5p, Tiam1, Tmem200b, Pik3r1, Bahd1, Mir1894, mmu-miR-301a-3p, Ogg1, Ldb1, Fgf4, mmu-miR-350-5p, Ska2, Gbf1, Hnrnpul2, Plcxd2, Snord83b, Elavl2, Pdgfrb, Hoxa2, Rmi2,
Agfg2, Apoe, Nif3l1, Ttc9c, Sptb, H2-Ea, Myt1, Rsrc2, Bnc2, Mrpl48, Ndufb11, Peg3, Zbtb35, Mir301, Fhod1, Dkk2, Atm, Gtpbp3, Slc68a2, Lmod1, Fyb1, Ciita, Plekhj1, H2-Ob, Copz1,
Spag9, mmu-miR-9-5p, Setd5, Cyb5b, Smad2, 2810408I11Rik, mmu-miR-30a-3p, Cdh3, Mir6413, mmu-miR-155-3p, H2-Aa, Mir3093, Slc1a5, Rnf17, 6330549D23Rik, H2-DMb1, Rbm4, H2-DMb2, Mkln1, Prpf40a, Rplp2-ps1, 9230116N13Rik, Mre11a, Ghitm, B930059L03Rik,
Lrrc4c, Taf4b, Mir1971, Atp5mc2, Klf11, Trpc2, Mir6338, Pdpk1, Fbxl22, Krt85, Hscb, Snord7, Cfap184, mmu-miR-301b-5p, Ptpn4, Scfd2, E130114P18Rik, Bahcc1, mmu-miR-3061-5p, Cenpf, 2610027K06Rik, Tmem184c, Dnai3, Mir467g, Hey1,
H2ac4, Eif4g2, Cdc23, Mir9-2, Gcat, Mir1892, Rbm14, Fxr2, Msh6, Mir6404, Socs5, Hspa1l, Ggh, mmu-miR-384-3p, Rpusd2, Bbs10, Chac1, Slc7a8, Six4, Usp21, Ankrd54, Mir5124a, H3c10, AA465934, Lemd1,
Mir5103, Dcaf11, Inpp4a, Wiz, 5430421N21Rik, Zmynd10, Cand1, Aars1, mmu-miR-5107-5p, mmu-miR-92b-5p, Phtf1, mmu-miR-3093-5p, Pdk4, Ttn, Baz2b, Mis12, Mir710, Barhl1, Iars1, Dolpp1, mmu-miR-128-1-5p, Arhgap22, Arhgap21, Stmn4, Arx,
Cxcl9, H2ac12, Dele1, Lmo2, Tacc2, Cacng7, Mrpl49, Ptch1, mmu-miR-3093-3p, Wnt16, Grhl3, Eif5a, Nr2f1, Siah3, Os9, Prr19, Tex35, Rian, Nus1, Tmem145, Ubxn11, Atg2a, Trpm3, Prcp, Ank3,
Mphosph9, Mir6402, Nhej1, Vat1, Ccdc149, mmu-miR-1894-5p, Crmp1, Isl2, Pank2, Slc25a2, 2900092D14Rik, Mir350, Golph3l, Ppp1r10, H2bc26, Zswim4, Nup37, Dnajc22, Tnrc6b, Twist2, Sirt2, Synpr, Ccdc102a, Kcna1, Gpr179,
Suds3, mmu-miR-384-5p, Efna5, Mir688, Aurka, Gsk3b, Mir130b, H3c2, mmu-miR-9-3p, Bhlhe23, mmu-miR-92b-3p, Pou3f3, mmu-miR-3081-3p, Mid1ip1, Cnbp, mmu-miR-5115, Herc2, Klhl4, Cat, mmu-miR-1894-3p, Map3k14, Slc26a9, Mir9-1, Rims1, Gart,
Dst, Srgap2, Cab39l, Sh3glb2, mmu-miR-130b-3p, Rab11b, Fdps, 4930483J18Rik, mmu-miR-30a-5p, Usf3, Elovl5, Nfya, Ppp2r5c, mmu-miR-130b-5p, mmu-miR-155-5p, AU022751, Kplce, Elmo1, Lix1, Mir1961, Errfi1, Ppm1b, Pmis2, Naga, Emsy,
mmu-miR-3089-5p, mmu-miR-122-5p, Mllt10, Kdm4a, Muc6, Actb, Mir301b, Taf8, Enpp3, Lin52, Flad1, Dusp10, Ttk, H2bc4, mmu-miR-122-3p, Zmat4, Phf6, mmu-miR-3061-3p, H2-Oa, Edn3, 3110099E03Rik, H2-DMa, M6pr, Syt13, Morn4,
Tbr1, Ankrd37, 1700105P06Rik, Wasf2, Cks1b, H2-Eb1, Tecr, Ddit3, Zc2hc1c, Tysnd1, Hibadh, Cd74, H2-Ab1, Actl6b, mmu-miR-128-3p, Hmga2, mmu-miR-301a-5p, Itga4, Emc6, Lclat1, Stard7, Nptx2, Btg1, Mab21l2, Sp5,
Carmil1, mmu-miR-135a-1-3p, Kbtbd8, Gcdh, Casp2, Peak1, Cnih3, Ninj2, mmu-miR-301b-3p, Aldh6a1
